Organism: Homo sapiens
Source: Enrichr library DisGeNET
Set type: genes associated with a disease
Resource: https://www.disgenet.org

Genes (89):
- AKT1 (AKT serine/threonine kinase 1)
- BCL2 (BCL2 apoptosis regulator)
- BIRC5 (baculoviral IAP repeat containing 5)
- BRAF (B-Raf proto-oncogene, serine/threonine kinase)
- CCND1 (cyclin D1)
- CD28 (CD28 molecule)
- CDKN2A (cyclin dependent kinase inhibitor 2A)
- CHEK2 (checkpoint kinase 2)
- COL1A1 (collagen type I alpha 1 chain)
- CSF2 (colony stimulating factor 2)
- CSF3 (colony stimulating factor 3)
- CTLA4 (cytotoxic T-lymphocyte associated protein 4)
- CTNNB1 (catenin beta 1)
- CTSK (cathepsin K)
- CYLD (CYLD lysine 63 deubiquitinase)
- CYP1A1 (cytochrome P450 family 1 subfamily A member 1)
- DMKN (dermokine)
- EGFR (epidermal growth factor receptor)
- EPHA1 (EPH receptor A1)
- ERCC1 (ERCC excision repair 1, endonuclease non-catalytic subunit)
- ERCC2 (ERCC excision repair 2, TFIIH core complex helicase subunit)
- ERCC6 (ERCC excision repair 6, chromatin remodeling factor)
- FHIT (fragile histidine triad diadenosine triphosphatase)
- GLI2 (GLI family zinc finger 2)
- GSTA4 (glutathione S-transferase alpha 4)
- GSTK1 (glutathione S-transferase kappa 1)
- GSTM1 (glutathione S-transferase mu 1)
- GSTP1 (glutathione S-transferase pi 1)
- GSTT1 (glutathione S-transferase theta 1)
- HAL (histidine ammonia-lyase)
- HMGA1 (high mobility group AT-hook 1)
- HPGDS (hematopoietic prostaglandin D synthase)
- HRAS (HRas proto-oncogene, GTPase)
- HRH2 (histamine receptor H2)
- HTR2A (5-hydroxytryptamine receptor 2A)
- IGF1 (insulin like growth factor 1)
- IL10 (interleukin 10)
- IL4R (interleukin 4 receptor)
- INPP5K (inositol polyphosphate-5-phosphatase K)
- KRT19 (keratin 19)
- KRT7 (keratin 7)
- LINC01193 (long independently transcribed non-coding RNA 1193)
- LMNA (lamin A/C)
- MC1R (melanocortin 1 receptor)
- MDM2 (MDM2 proto-oncogene)
- MICA (MHC class I polypeptide-related sequence A)
- MIR146A (microRNA 146a)
- MMP11 (matrix metallopeptidase 11)
- MRC1 (mannose receptor C-type 1)
- MT-CO2 (mitochondrially encoded cytochrome c oxidase II)
- MTHFR (methylenetetrahydrofolate reductase)
- NOTCH3 (notch receptor 3)
- NR1H2 (nuclear receptor subfamily 1 group H member 2)
- NTHL1 (nth like DNA glycosylase 1)
- OCRL (OCRL inositol polyphosphate-5-phosphatase)
- PDGFB (platelet derived growth factor subunit B)
- PDGFRB (platelet derived growth factor receptor beta)
- PIK3CA (phosphatidylinositol-4,5-bisphosphate 3-kinase catalytic subunit alpha)
- PIK3CB (phosphatidylinositol-4,5-bisphosphate 3-kinase catalytic subunit beta)
- PIK3CD (phosphatidylinositol-4,5-bisphosphate 3-kinase catalytic subunit delta)
- PIK3CG (phosphatidylinositol-4,5-bisphosphate 3-kinase catalytic subunit gamma)
- PLEKHM2 (pleckstrin homology and RUN domain containing M2)
- PMVK (phosphomevalonate kinase)
- PTCH1 (patched 1)
- PTGS2 (prostaglandin-endoperoxide synthase 2)
- RCE1 (Ras converting CAAX endopeptidase 1)
- RMRP (RNA component of mitochondrial RNA processing endoribonuclease)
- RNASEL (ribonuclease L)
- SASH1 (SAM and SH3 domain containing 1)
- SCLY (selenocysteine lyase)
- SERPINE1 (serpin family E member 1)
- SLCO6A1 (solute carrier organic anion transporter family member 6A1)
- SNAI1 (snail family transcriptional repressor 1)
- SNAI2 (snail family transcriptional repressor 2)
- SNW1 (SNW domain containing 1)
- SPHKAP (SPHK1 interactor, AKAP domain containing)
- TAL1 (TAL bHLH transcription factor 1, erythroid differentiation factor)
- TERT (telomerase reverse transcriptase)
- THBS1 (thrombospondin 1)
- TNF (tumor necrosis factor)
- TNFRSF1B (TNF receptor superfamily member 1B)
- TP53 (tumor protein p53)
- TRPV4 (transient receptor potential cation channel subfamily V member 4)
- VDR (vitamin D receptor)
- XPA (XPA, DNA damage recognition and repair factor)
- XPC (XPC complex subunit, DNA damage recognition and repair factor)
- XRCC1 (X-ray repair cross complementing 1)
- XRCC3 (X-ray repair cross complementing 3)
- ZMIZ1 (zinc finger MIZ-type containing 1)

Gene set: Skin carcinoma
